Organism: Homo sapiens
Source: DisGeNET, curated associations
Class: Neoplastic Process

Associated genes (7):
- EGFR (epidermal growth factor receptor): score 0.34; CTD; 1 papers
- APC (APC regulator of Wnt signaling pathway): score 0.32; CTD; 2 papers
- TYMS (thymidylate synthetase): score 0.32; CTD; 1 papers
- CDKN1B (cyclin dependent kinase inhibitor 1B): score 0.30; CTD; 1 papers
- MCC (MCC regulator of Wnt signaling pathway): score 0.30; CTD; 1 papers
- MUC2 (mucin 2, oligomeric mucus/gel-forming): score 0.30; CTD; 1 papers
- NRAS (NRAS proto-oncogene, GTPase): score 0.30; CTD; 1 papers

Disease: Rectal Neoplasms
UMLS: C0034885
